# integument (part 2 of 2)

Organism: Homo sapiens
Source: Harmonizome dataset TISSUES Curated Tissue Protein Expression Evidence Scores
Set type: tissue
Association: protein-tissue associations by integrating evidence from manual literature curation
Measurement: association by literature curation

Something that covers or encloses; especially: an enveloping layer (as a skin, membrane, or husk) of an organism or one of its parts. (BRENDA Tissue and Enzyme Source Ontology, BTO_0000634)

Genes, continued:
APOBEC3B, PLK2, B3GNT6, ARHGEF38, PIGQ, RHEB, GTF3C6, NOMO1, RBBP9, RPAP1, S100A4, NDUFS3, EPN3, ESR1, SRP9, GGT1, YIPF4, DNAJC21, TMIGD1, PTK6, APRT, LTF, THOC7, PPP4R3A, ATP5F1E,
AMDHD2, SCD, MYO5A, ERGIC2, ESM1, SCAMP1, SERPINB5, TRAPPC11, RNASEH2B, TRMO, PCM1, SCD5, CALCOCO2, NOXA1, PCMT1, DYRK2, PDK3, FASN, KRTAP1-1, MARVELD3, BCAP29, ZNF322, CYB5D2, KTN1, IKBIP,
APPBP2, CLSPN, COX15, RIMBP2, TAF5, SOD2, RAP1B, MAD2L2, REEP5, CXCL5, CTU2, AKR1C3, SELENOF, PSMB8, LRRC8E, DDX19A, CTSA, MUC4, PSMD3, HAVCR2, RNF11, MUC12, G2E3, DYNC1I2, BUD23,
ZRSR2, CDK5RAP3, KRT7, SPDEF, NFE2L2, COL11A2P1, TUBA3D, PLCXD1, DHX15, MICALL1, ZNF385B, ECD, MRM1, MTAP, TMEM184A, MOB3A, PTP4A2, RANGRF, MOCOS, MVP, GNA13, PDLIM3, TESK1, LRFN4, NR2C2,
SFN, PLXNB1, TMED1, COPE, CRISPLD1, SBNO2, AEBP1, KRTAP5-10, CCT7, EZR, FKBP15, MB21D2, VEGFC, ZNF343, ZNF137P, PTK2, POMGNT1, AARS1, LRRC40, MMP17, S100A13, PLAAT4, KRTAP10-4, RXRB, OSBPL11,
RABIF, FCGR2B, DHTKD1, PMCH, ECHDC1, BCAT1, KRTAP9-2, POTEF, DUSP8, WFDC1, LGALS4, GJB1, BATF, S100A12, SLC25A33, EFNB1, USP47, SMAD1, TSC2, DMKN, EFEMP1, IL36G, DZIP3, SELE, EVPL,
ABHD12B, DSC3, RAI14, SLAIN2, NUP107, KRTAP5-6, NDUFS6, KRTAP4-11, FLCN, PRRC2A, BBX, FBLN5, ANAPC7, COMMD5, ROCK1, GBA2, MTIF3, AIF1, CMA1, DEPP1, KRTAP20-3, TIGD5, NCOR2, ZSWIM8, DDX56,
EWSR1, HDGF, GTF2I, PTX3, RAB24, VKORC1L1, PAPOLG, SPMIP8, KRT34, ETS1, TXN, TMEM147, KRTAP4-2, RER1, SPNS1, VHL, PPP2R5C, MAP3K10, MC2R, MDM4, ZC4H2, SCARF2, CNOT12, MRPS31, ZNF622,
PALB2, SINHCAF, UGDH, YWHAE, IFNGR2, PGAM1, NAA11, BBS5, IFI30, CLINT1, ZNF768, ZNF705CP, PYY, WDR77, CST1, KRTAP9-4, RBM25, CTSZ, WDR82, LAMB3, DTD1, GGH, ANXA11, PAIP1, ZNF697,
RBPJ, DST, TNFRSF10C, RAB31, STOX1, KLF2, FUT3, RABEP1, LIMA1, THEMIS2, SPIDR, CTH, CCNG1, BRD7, UHRF1, MIA, GPR157, MRPL43, TK1, ENPP2, THAP8, PSMA5, MEP1B, KGD4, SMARCC1,
MMP14, ETV5, EFR3A, HSP90B1, RBMS2, SELENOS, PAGE1, CHMP2A, CNOT7, PTPN13, CNDP1, OXER1, ZNF135, HNRNPUL2, CPED1, VPS37A, MSI2, SUB1, ARHGAP18, CEP162, SFXN1, KRTAP25-1, KIF18A, DCAF1, TRAF2,
ITGA6, ARL3, HSPA6, RETSAT, SYNGR1, RPL27, RPL17, MRPL11, MAN2A2, DNAH7, ZBTB10, PPME1, ALOX15B, CAP2, SERPINH1, SLC6A6, DCAF15, PRELID1, MUC3A, SLURP1, DRAM1, SUMO2, TFAP2B, SH2D4A, ZNF280D,
GPR153, SLC45A2, CHST2, SSX2B, A2M, SCARB2, TGM2, PDSS2, PLEKHB2, DPY19L3, PFN2, GRB7, LARP6, VWA1, LZTFL1, TXNRD1, KRABD4, SH3YL1, UBE2A, GON4L, UQCRC2, RIOX2, STYX, LSP1, NUBPL,
ABHD14B, TMEM91, BCO1, ARMCX3, CGAS, CCDC40, ZWILCH, HBP1, ARHGAP35, WWOX, MAPKAPK2, MMRN1, PIGT, APOL2, RHBDF2, GCNT2, YTHDC1, KRTAP4-4, ATP9A, FGF2, MFGE8, SNX14, MLEC, TRAPPC5, STK3,
NKRF, BPIFB1, PDCD11, YTHDF2, KIF14, CUL2, ZNF140, SUPT6H, DDI2, CREB3, SERPINB1, NCF2, ELMOD3, SEMG1, PLOD1, ANKMY2, HKDC1, PGS1, ZNF830, NR1H2, RETREG2, HSPBAP1, ARHGAP28, ODF2L, WDR48,
CHAF1A, HSPB1, CASP2, SPARC, LRSAM1, RHCG, ZNF281, CALML4, SLC29A3, PITPNB, COA4, SLBP, MS4A12, TMCO1, QSOX2, BMPR1B, KTI12, CDC26, PSME1, DNASE1L2, GADD45A, GNL2, KRTAP12-1, MAFF, SH2D2A,
ZNF207, SUMF2, RBM4, SAMD9L, ARF5, MRPL53, PRRT1, ECH1, DDX41, S100A2, APOF, PRPSAP1, ADAMTS1, IBTK, PLPP1, S1PR5, KYNU, IKZF5, EDAR, RPS14, SPESP1, RBM48, ENHO, TMED3, GALNT11,
DSG1, FBXO9, RIPK3, DAD1, LOXL1, COQ9, STK35, RUVBL1, PPP3R1, NRTN, FADS2, OGT, DNTTIP2, CISH, ST3GAL1, ATPAF1, ARPIN, CEP164, GREB1, RPL31, LAMTOR4, WIPI1, ADGRG1, CCNT1, CITED1,
CLTC, DUOXA1, TMEM248, BRAT1, HS3ST1, ITPRID2, CTSL, IP6K2, COX20, KCNS1, HLA-C, RASSF5, LONP2, SULT2B1, DDR2, CYSTM1, DDX11L8, PPP6R1, RETREG1, ARHGAP30, CIPC, CDC42EP4, GCFC2, SF1, SMARCAD1,
RPS9, TSPAN31, ANPEP, ALG5, ZNG1A, DPH6, DNAJC25, MITF, KRTAP20-4, SLC4A4, SLC3A2, COG2, FSCN3, AKT1S1, ZNF18, TMTC2, AKT2, DUSP4, KDM5B, RAB8B, PEF1, LMF1, TRIM4, KRTAP1-3, BSPRY,
SLC9A6, UBE3A, QARS, ANKRD1, COL19A1, DHFR2, TXNRD2, CCL27, GPX2, ORAI1, PNRC1, KEL, HRH1, EIF4A3, ITGA10, CLDN14, SUMF1, EBPL, IQCN, ARID1A, CENPK, TMEM167B, IRAK2, ASXL1, KPNB1,
MZF1, RACK1, CDC16, ITPA, POLE4, CHCHD5, ING5, ZCCHC9, SRXN1, JAM2, CWF19L1, RXYLT1, SUGT1, NRF1, IL23R, PHC2, RPL7A, PI4K2B, RBM15, NPAS1, ZNF132, TNRC18, EXOSC4, LEPROT, RGS20,
MAD2L1P1, TRAF3IP3, ACTBL2, STX4, KCTD1, DEFB103A, ARPC2, LTBP2, HNMT, PEPD, TMTC4, MAN2C1, CCDC50, CHEK1, TMEM208, LRRC41, ATAD1, IL20RB, TAF1A, IL33, MSTO1, NEDD9, BLVRA, KRTAP20-2, PACSIN3,
NDN, NR1I2, PDIA4, DROSHA, MTDH, H2BC17, NACC1, SLC25A44, MAP4, LYSMD3, WASL, SIRT1, CXXC5, PXDC1, RRP9, ATP2B1, STUB1, SNAI2, CLCC1, FBXO45, CNTROB, BANK1, SLC13A1, CORO7, ZNF638,
GPHRB, TSEN2, PRIM2, MAP2K2, USP10, INF2, ACSL5, FGF11, PDHA1, LRRC57, HSPA4, KRTAP3-3, PHTF1, RPL15, SULF2, THAP12, ZRANB3, RBBP4, LMNA, VIPR1, B4GALT7, ZNF280A, FCER1A, ABHD14A, STK26,
CD109, SLC38A5, CORO1C, KARS1, CELA3A, RIGI, ESYT2, NDUFB6, PARP16, SMN2, MYO18A, SLC25A22, E2F1, RPS8, AKR1C2, ZNF526, GKAP1, PLEKHB1, NDUFV3, MRPS2, RAB2A, RPLP2, CAPS, ALKBH2, S100A9,
P2RX7, CCN1, COPS8, PRPF38B, AHCY, NDUFAB1, DDX50, COP1, DNAAF5, ZNF3, MUC5B, BHLHE40, VSIG10, LIN54, AKR1C1, TAF1, EIF3M, PA2G4, CLDN7, ZBED8L, GNL1, FBXL3, EDNRB, KRTAP12-3, ZNF668,
JAG1, NOP16, ENTPD2, BCL9L, RAMAC, TNRC6C, SKP1, CCDC6, ISM1, PPP2R3C, PLOD2, TYW1B, MRPL2, SELENOT, TASP1, MRPS18A, PCGF5, PTPRG, HMGB1, MYDGF, CHN2, HIRIP3, ALDH3B1, TMEM156, OLFML3,
SNX3, PLAT, DCTN2, GALM, PELO, DNAH11, NCAPH2, TMX3, NT5C3A, RABL3, DENND1C, SPIRE2, BOD1L1, DAZAP1, KRT35, STK24, ST6GALNAC2, GID8, PARP10, ACTG2, CCT4, SLC4A7, IL13RA1, LRRFIP1, SLC66A1,
KRTAP9-8, SRP9P1, SNN, FGF8, FHOD3, TOMM40L, DNAJC13, SPC25, KRTAP11-1, R3HDM4, RPS6KA2, CRYAB, RARRES1, IGFBP3, FRMD5, TMEM196, PGAP6, SYNE4, STAU1, GTF2H2, FANCD2, TNFRSF10B, DNAH8, CEP97, KRTAP12-2,
ABCF1, ELOVL7, ARHGEF12, PTBP1, MORF4, TMEM237, CDC23, HDHD3, CRELD2, ACT, DHODH, RPL3, LMF2, CNTLN, COMMD4, VCPKMT, NTF4, SLC25A38, FNDC3B, HCFC1, CLPTM1, TDP2, LNX1, ASCC2, GABRA5,
SERPINA5, ANGPTL7, DBT, AGER, GYS1, ABCE1, CST6, SERBP1, VPS11, UBE2M, NLRP2, TLL1, ALAS1, PHAX, PMVK, DNAJA2, HNRNPAB, SUPT20H, TCF12, NCSTN, DHRS2, GIMAP2, FUCA1, RASL12, ATP7A,
PLK4, MRPL54, CDC25C, TARS1, SNHG29, MXRA7, RPL13, SLC43A3, INTS8, VARS2, ANKRD13B, DIAPH1, CACYBP, KLF11, RPS29, SLC25A45, CTAG1A, ESCO1, ARMC10, ACSF2, SLITRK6, HRNR, GNPDA1, SORBS2, KRTAP6-1,
KEAP1, VPS25, BPHL, S100A10, SLC1A5, EFEMP2, TPM3, SACK1H, PPL, STK11, COPA, PRDX2, SPG11, DIAPH3, IPO4, BPIFA1, PARP8, DEPDC1B, ZNF672, RAB6A, USP36, PPP2CB, GCC2, CDKN2A, CADPS2,
KMT2B, BCL2L13, CES2, UBE2O, ADCK1, MAN2B1, PRMT9, KRT14, MARS1, ASMTL, CDK11A, KANSL1L, DSN1, HPSE2, SGK1, GAS7, PSMC5, FOXM1, TRPV2, CIP2A, TRIM32, BTN3A2, RO60, IFT38, RPL23A,
ADAM15, SCAP, CYTH1, TEX10, CLCN2, NOD1, BRAP, MAT2B, ALOX12, KRTAP13-4, PRMT5, PLA1A, NIF3L1, STARD3, CCDC86, MAP3K3, HNRNPDL, RADIL, RAB14, SLC26A2, GPS1, VCL, SLC25A17, GNB4, PLB1,
ZNF202, ZFAND5, SLC52A2, THAP1, GLRX, UBE2K, DPYD, PLD2, ABHD6, RAD51D, NIPBL, UFD1, ID1, TCEANC, DPP8, ATP1B1, EHBP1L1, KIF16B, IFIT3, RAB11FIP5, CCDC134, ATP12A, RPF2, TUBA1C, CCN4,
VPS26C, NCAPG, CRISP3, RNF128, DMPK, HIGD2A, COL1A2, ZNF519, TAMALIN, B3GNT3, BSG, MARCHF7, ELOVL5, COL27A1, PXYLP1, STOML2, HAX1, OPTN, SHARPIN, FBXO33, OLFML2B, WBP1L, ARNT, RPS16, PI3,
YWHAQ, PNPLA3, TMEM168, STEAP1, RPL41, FTSJ3, MAP3K6, TMEM71, NRBF2, RFC1, KRTAP10-12, SLC35H1, SERPINA12, LRRN4CL, PSMB5, MUC21, WDR5, CAST, MOXD1, SP100, DZANK1, ATP10A, NCBP3, RASGRP3, RPE65,
ZNF324B, CPNE4, PDK2, ADGRE5, IFIH1, SND1, AP3S2, MTBP, TACC1, KCNS3, ARPC5, XPA, ATG9A, SHISA3, PRSS50, SFSWAP, TNFRSF6B, DESI2, PRG1, ZNF567, GYG2, TYMP, SLC35D2, AIG1, ADI1,
SUGCT, GRB2, MFN1, ABLIM3, YTHDF1, PACSIN2, CHRM5, DHRS1, EHD4, CDC5L, SLC16A10, GLP1R, RNASE1, CTSO, MYO10, SWAP70, GABBR1, GAPDH, LCMT2, C6orf15, COG4, LZTS2, SCNN1B, SCFD1, STEAP2,
HEMK2, ITGAV, PPIB, BRI3, MPV17L2, LAMA3, KANSL1, ZNF200, PARG, ASNSD1, ZNF689, LIG3, PLXDC1, U2AF2, NDUFAF7, PEX3, SERPINF1, SH3GLB1, MARCHF1, PPM1D, MYCT1, UBE2R2, PSMB2, ZCCHC3, CIAPIN1,
GPRC5D, CANX, GCAT, PHF20, UTP6, SLIRP, CSRNP1, PTPMT1, TRPV4, LYSMD4, HHIP, ASPSCR1, WIZ, TMEM106C, KCNMA1, MPRIP, FAAP100, ADIPOR1, ST13, S1PR1, CIB2, CPSF3, EBAG9, RDH16, SLC11A2,
FKBP8, IFNGR1, FYCO1, MAZ, PREP, GDPD2, CMAS, KRTAP8-1, TUBB2A, SRBD1, LAMC2, GABRB2, SRSF5, GALE, VTCN1, DDX11, E2F8, RAP1A, PSPC1, BPNT2, UBA3, AXIN1, MAGED1, UBC, ARL14EP,
ZNF138, DNAL4, PHF10, KRTAP10-11, ABCA1, WDR81, NR3C1, EXD2, PI15, NAP1L1, CELA1, TMEM9, LITAF, PCMTD1, FAAP24, CRKL, TMEM259, SQSTM1, L3HYPDH, CD44, ACACA, TRAF4, INPP5F, GPR35, TMEM68,
DEF8, HSPA5, NPLOC4, CCPG1, RGS7BP, KAT7, NUTM1, CREBRF, ZGLP1, MTSS2, SPEF2, DHX35, THNSL2, AWAT1, TPST1, PRKCD, GSDMC, PIGZ, HSPG2, APCDD1, EPHA2, NMRAL1, RNF40, LIMS1, ERBB3,
GRINA, CDC20, DYM, NUP133, TM9SF1, KRTAP17-1, TTC5, SPATA2, MLANA, ICE2, MRPS12, MYL10, DCAF12, EGR2, PIN4, ANKS6, RAB1B, BCAR1, SLC16A1, COQ10A, RNF125, FOSL2, ANAPC5, TPM4, AP5M1,
AHCYL1, CDCP1, GPSM1, LORICRIN, SF3B3, CMTM6, HMGB2, RTCB, TSPAN14, RBM44, PPP4R1, PRSS33, KRTAP3-1, SLC23A2, ZMYND8, LSG1, TAMM41, LPCAT2, PGR, AP2M1, HBS1L, PSMD8, PTPN23, SEMA6B, GPNMB,
YWHAB, ARF4, GOLGA2, FBXL6, ATP6V0C, KRT33A, ISL1, TPI1, BBS10, UAP1, HECTD3, TPT1, PRXL2B, CREB3L2, RPE, MRPL21, CFD, CWF19L2, BTNL3, OTOG, CTSG, SMAD3, TGM1, TGFBR1, PUDP,
POF1B, RPL5, RRM2, CMPK2, CAPNS1, MRM3, HOXB13, ZNF609, NAV1, USP15, SOX10, PODXL2, PRELID2, KLHL12, KRT81, SDCBP, KRTAP19-7, DHX57, PATJ, ENAH, MSX1, CUTC, WWC2, DDB1, ZNF776,
CARHSP1, KRTAP4-6, FGD6, DPH7, ATP5MK, PYCR2, TPP1, IKBKG, MRPS15, ERGIC3, CEP85L, CRYBG3, HTR2B, HIF1AN, KLK2, C14orf119, LGALS7B, RPS17, CARD19, RALGAPA1, SERPINB3, KRTAP5-11, CSF1, DSC1, ROBO1,
MCM8, WIPI2, GLMP, PPP2R5A, CTC1, GNAL, ATP1B3, ZNF407, PAK1IP1, CAMLG, RPL38, GALNT2, ODR4, GRK5, CASP14, CLNS1A, KRTAP5-2, ARG2, PRNP, CALCR, NDUFB10, B2M, BMAL1, RNF216, TOR1A,
PPP1R3F, CD320, RAB8A, TOMM34, KRTAP5-7, RPP25L, ARMC9, PTPRN, CORO2A, FJX1, KRTAP19-3, CPLANE2, ZSCAN32, COMMD1, CCNO, ATRIP, ZBED3, AAMP, ELOC, ESRP2, SUPT16H, KPNA2, RNASE7, PRSS27, SMCO3,
SRSF11, AP1S2, ZNF512, ZXDC, FABP5, UTP15, SLC38A2, CORO1A, RGS1, PRLR, IFI35, VDAC3, ZNF133, S100Z, MAP3K9, RPP14, EXOC4, ERP29, CLCN4, VAV3, ASTE1, PAQR5, VPS18, CCHCR1, SLC24A5,
TSEN34, KRTAP9-7, UGT2A1, TCEA2, SENP2, TBX22, SLC45A3, DOCK10, OSBPL8, SMAD2, CDH3, DDX31, YY1AP1, LAD1, KRTAP26-1, AMBRA1, BTF3, ZFYVE26, DNAH6, METTL25, RAI1, UGT2B17, ZNHIT3, INTS3, CLTB,
ASAH1, ANKRD46, CRYM, EGLN2, CYC1, ZNF552, AUP1, KRT24, THAP10, SLC25A27, EEF1G, DNAJC15, CTNNAL1, OXSM, MPV17, RING1, LIPG, GAGE1, CTRB2, HMGA2, USP14, EIF5A, SCAF4, GPI, MCFD2,
YWHAZ, UTP18, NACC2, NDST1, PFDN4, GLTP, DGKE, TMTC3, F3, SPRY2, GCC1, POU2F1, PDLIM7, PLEKHG4, KRT39, DCUN1D1, NHEJ1, DTL, VIP, GALR1, TWF2, CHD8, RIC3, ERBB2, CHCHD1,
ULBP2, ZFR, MED20, HGS, WDR26, ACTN1, P4HTM, KRTAP10-5, TNFAIP2, CEP41, TPD52L1, TNS1, RPS3A, ELAPOR1, FZD3, SREBF2, HDLBP, FKBP5, C1QTNF1, C5orf46, KRTAP4-3, KRT33B, UBR4, SHQ1, ZNF71,
ZNF155, KRIT1, UBE2T, CCDC136, LDHA, RNF213, PAX3, EEF1D, CSTA, PSMD5, CTNNA1, TP63, SRP19, TRIM63, NOS2, RPL36, NR5A2, SLC71A3P, CIAO1, ADAMTS2, ASH2L, P2RY11, CAMK2D, COX7A2, MYL12B,
CTNNB1, KRTAP10-3, ZRANB1, SLC44A2, PPFIBP1, HSD17B6, KRTAP4-7, RTL10, S100B, ANXA2, TERF2IP, RAPGEF1, ATG2B, NUP160, DHRS7, SCAND1, CFAP298, GJB3, MAGEA10, STRA13, TP53BP2, DCBLD2, GDAP1, TPP2, PFKFB3,
GYG1, MAPK14, ZNF335, PRRC2B, COL9A3, CLIC5, GNAQ, LIPN, ZSCAN12, UBE2G1, RUMY1, SRI, ZNF580, RPS12, CYP39A1, TRAF1, RAB37, ARHGEF28, RLN1, CTNNBL1, EIF4E2, TRIM28, MEPCE, TES, ANKRD49,
KLK3, RPS27A, CCL13, EIF3E, RASSF4, SLC25A46, IFFO1, ENTPD6, BACE2, ID3, ZNF416, KLK10, KRTAP15-1, ODAM, NPRL2, TPH1, GDI1, GOLGB1, ARHGAP8, NDUFB5, SLTM, LEF1, CTAG1B, CEP85, DDX17,
ZNF747, HNRNPH3, IL1B, ANTXR2, ERBIN, AGBL5, IMPA2, HDAC11, POLB, DNAH1, MRPL50, PPP1R14B, JADE2, MED17, AGRN, FASTKD5, RGS5, SIGMAR1, MRPL49, PTGS2, ZC3H14, ZBTB14, SMU1, ZNF667, IGBP1,
USP3, ZFP90, NT5DC1, RPS10, CXCL8, SCNN1D, PNRC2, CC2D1B, B4GALT5, CXCL1, MFAP2, KAT2A, RUSC2, CDK1, NELFA, ZNF781, TADA1, FTL, CENPP, DNAJC25-GNG10, NTM, ERH, RPS26, FA2H, GTPBP10,
PDCD6IP, RPS11, EMC10, FN1, KDELR1, SULF1, KCNN2, TBC1D20, PID1, HLF, UBAP2L, ZRANB2, HINT1, PDE5A, PITPNC1, GPATCH1, PEDS1, CXCR3, DGLUCY, CS, CHPF, DCD, ANXA6, PCSK6, CDK2AP1,
STOX2, CLCN5, STK40, PSCA, TRMT10C, C11orf52, KRTAP4-5, ZNF396, ADRB2, ENPP1, MIGA1, ITGA4, MRRF, ANKRD23, HEXB, PAM16, USP38, HPGD, TRAFD1, MMS22L, ALG8, NOC3L, GNB2, KCNB1, UBE2E3,
KRTAP10-7, TYW1, RNF14, DDX3X, ZMYND19, ARL5B, PEA15, OTUD5, HSPA1B, HSP90AB1, CES3, AKTIP, CEACAM7, NPM2, CTTNBP2NL, ZNF300, PHETA1, ECI2, ACE, ACTN4, CRMP1, UBA52, LTAP1, HRH2, QRICH1,
RPP21, PIGB, KIF22, GTPBP8, PPP6R3, TAX1BP1, MAPK3, TRIM24, INPP4B, LRRCC1, BPIFC, KRTAP19-2, ITGB3, EPS15, ANGPT2, VIPAS39, ABHD17A, CCKBR, TGFB1, MUC1, ACP3, RYR3, ABCB6, ACTA1, ANKRD26,
ESYT1, ARL6IP4, SRPRB, PIH1D1, DNAH3, CADPS, ADK, NINJ1, NAGK, RAN, APOBEC3G, ANKRD6, SEL1L3, POLR1H, KRTAP13-2, ALS2CL, GBP2, PPP1R14D, SCFD2, TBC1D8B, GRHL3, SH3BP1, PTPRA, ILF3, RPTN,
RFC5, ACOT11, NUB1, ADAT3, APOBEC3A, HNRNPA0, CA12, SPSB1, VEZT, LNX2, SMOX, ZC3H7A, CCAR1, LRP12, CXCL10, STYXL1, RPL37A, ZFYVE16, SDF4, C18orf32, CHRNA3, RPS15A, ANO4, PLAUR, DEFB103B,
CCN2, NET1, PHACTR4, ZNF48, CSGALNACT1, ALKBH4, SYBU, NTPCR, RUNX3, NOTUM, IL24, ZNF180, CCDC85B, PLS3, PSMD2, CGN, NELFE, SEC22B, S100A7, ACSM6, MAGEA2, DEPDC1, FAXDC2, KCNIP2, PADI2,
ILK, CPNE3, LGALS9, SLC35B1, SLA2, ACSM3, KRT19, GTF2H2C, GINS3, BFAR, TOB1, ACAD8, PLAAT2, NDUFA3, SLC44A4, CGGBP1, USP30, TCF19, TCOF1, SLC23A1, GFER, SNRNP70, PNMA1, MTHFD1L, APBB2,
EXO1, SYPL1, LDAF1, ME1
